# CREB1 (cAMP responsive element binding protein 1)

Organism: Homo sapiens
Source: ChEA3 tissue library, heart
Content: genes co-expressed with the factor in samples of this tissue

Co-expressed genes (300):
MTERF1, KIF27, SUGT1, SUZ12P1, ZNF154, USP3, SMIM8, WDR89, SETMAR, CDC14A, RP11-1023L17.1, POLR1HASP, ZNF322, TAOK1, ZNF518A, GANC, ROCK1, ZNF845, ZNF718, MED6, MCPH1, ACVR2A, DET1, ZNF529, ZBTB35,
CCDC148, IFT38, RP5-1021I20.4, DTWD1, CERS6, PRR4, ZNF701, ALG10, LRRC8B, ZRANB1, HLA-L, C21orf91, STXBP4, SYT16, EDRF1, RAB11FIP2, OBI1, PARG, RP11-646I6.3, SPATA17, RCAN3, CIBAR1, CASP8AP2, NFATC3, EFCAB3,
VDAC1P8, JRK, RP3-449O17.1, GUSBP1, DISC1, BRI3BP, BCLAF3, DYNAP, MOSMO, CFAP44, NOL10, CA5B, ZNF267, PARGP1, CSNK1G1, HAUS2, THUMPD3, SNX18P3, TPTE2P2, WRN, BMS1P1, ZNF442, LINC00680, ZKSCAN7, CC2D2B,
NBPF1, LRRC37BP1, KCNJ13, ZNF550, ZNF273, STX17, ERCC8, GUSBP2, RP11-226E21.4, SPECC1L-ADORA2A, UBE2Q2P2, RRN3P1, NBPF12, NAALADL2, FAM186A, SENP8, PRIM2, SLC13A4, RP11-98J23.2, TPH1, RP11-252A24.2, TLCD4-RWDD3, SMAD1, ZFAT, BPHL,
ZNF19, RP11-308D16.2, ZNF433, GTF2IP7, PRKG1, HSD17B2, LRRC37A17P, SLITRK5, NKAPP1, SMG1P6, SLC24A4, LRRC37B, RP11-815J4.6, SLC71A3P, BMS1P2, BMS1, DNAI4, ZNF816, CAPS2, HYCC2, DCP1A, SLC30A5, OSGEPL1, RP11-113D6.10, NSUN3,
ZNF778, ANKRD20A3P, GPATCH2L, ANKRD18EP, CECR7, IFT70B, CATSPERB, NUDT3, LRRC77P, FAM135B, SHQ1, TAC4, ZNF337, CSNK1A1, AC092835.2, RP11-507M3.1, C12orf60, RP11-345P4.6, AC156455.2, DGCR5, CLUHP3, UBE2Q2P1, SLC35F4, C1QTNF3-AMACR, IQCH,
RP1-274L7.4, IFT70A, AC002429.5, GNG2, SSPN, RP11-504P24.3, AC007040.11, ZNF876P, BMS1P17, SHISAL2A, HAPSTR1, TCTN2, ANKEF1, ZNF790, ZC3H10, BMS1P4, TULP4, SCAMP1, ATP6AP1L, HDX, ALG14, INSL6, TIMM23B, ZNF549, THAP9,
LRRC37A15P, LASP1NB, SLC25A51, AMZ1, SDHAP1, SCN1A, DMAC2L, HMGN2P46, PRPF18, HSPA14, YTHDF3, ARHGEF38, RSRC1, ZNF22, FBXO25, FUT4, RAB40A, CCDC171, PTPN22, RCL1, CCDC200, FAR2, LLNLF-187D8.1, FAM91A1, HSD3BP5,
ZNF137P, TRAF3IP3, RP11-295P9.13, RPL23AP32, EIF4ENIF1, TMEM26, RP11-177B4.1, FCRL3, RP11-153M7.3, MMAA, ELOA, AC006116.20, ABCB4, SCIMP, PTEN, CTD-2116N17.1, LRRC37A6P, ST7, MRPS31P4, CTD-2554C21.2, DNM1P46, TPTEP1, KLRA1P, RP1-283E3.4, ZNF573,
ZNF286B, ANKRD20A5P, CTD-2666L21.1, IQUB, PDPR, CHMP1B2P, MRPS31P5, GBP5, SUGT1P3, OR2C3, ZNF512, UBXN8, ZNF761, DNAAF4, BBS12, SULT1C5P, FXYD2, GNRHR, RP11-1280N14.3, PUS7L, AP4B1, IQANK1, RP11-497H16.7, RP11-568K15.1, ADAM20,
ZNF727, PDPK2P, ZC3H12B, RPL23AP53, ANKRD18A, RP11-206L10.8, RSU1P3, XX-CR54.1, ZNF717, FAM153B, PEX1, CYP4F11, PDXDC2P, PFN1P2, ERVMER34-1, FLVCR2, GUCY2C, SYNJ2BP, OAZ3, IFNAR2, TAS2R12P, PGCKA1, RP11-467J12.4, PDXDC1, ATP6V0D2,
CYP4A11, CPN2, PKD2L2, TMF1, RP11-381O7.3, RP11-27I1.4, ZNF829, AC093642.5, BP-2189O9.2, FER1L5, TPTE2P6, RP11-174O3.3, LRRD1, RP11-18B3.2, PZP2P, UHRF2P1, OR2A9P, INO80D, ANOS2P, ZSCAN5A, NBPF3, RAB28P5, KCNE3, SRARP, TMEM260
